Organism: Homo sapiens
Source: GTRD 20.06 (part 7 of 11)
Method: at least one ChIP-seq meta-cluster of the factor in the promoter, -1000 to +100 bp from the transcription start site

Bound genes, continued:
GOSR2 KRT17 GSDMD TRAJ8 ENSG00000223476 RAB5B TRAV39 RBBP8NL SNORD104 SUV39H2 COL4A1 AP000487.2 ZGLP1 AC010809.3 AL157762.1 SLC17A7 ZBTB37 CDO1 ZWINT AC010327.5 ZNF148 AL121929.1 ENSG00000275029 RSU1 DNAJB5
TRAPPC3 ENSG00000279518 HYOU1 SDCBP EI24 ISG20L2 CALR ENSG00000230502 LINC02542 ADRB3 LOXL2 MIR4736 N4BP3 ZNF385A TEX14BP ZAR1L PQBP1 RNU6-807P PPFIBP1 ENSG00000262583 RAB11A ENSG00000213157 ATP7A OR14L1 RNU6-445P
HNRNPLL SELENOV ENSG00000240121 MIR7853 KRT18P55 ENSG00000257666 ZSCAN20 MIR5693 ENSG00000273154 AC009560.1 ENSG00000206828 PARD3 ENSG00000228144 AC090164.3 SYNGR4 LLPH ENSG00000223495 RUNDC3A STARD13-AS ENSG00000249085 ENSG00000279031 EIF4EBP2 ENSG00000204422 PEBP4 CHGB
IL6-AS1 PDCL3 AL031432.3 SLC25A35 LTBP3 MED28-DT ANAPC11 ENSG00000281880 ACKR5 RPL41P2 LRP1 MS4A14 APPBP2 ENSG00000272273 SVBP PLK4 AC023946.1 RPL5P13 AL035427.1 ENSG00000282327 PTCH1 ENSG00000256892 ENSG00000259246 NIBAN3 ZNF818P
ENSG00000255422 MCUR1 TENT5C-DT TET1 ENSG00000276309 WNT4 PPIAP52 ZNF790-AS1 USP28 PAXBP1-AS1 AC069234.4 ENSG00000256151 TMEM266 SIK2 ESR1 TYRO3 TAOK1 GSTA4 PCYOX1 ENSG00000219926 WDR27 RNU6-400P ENSG00000265451 MRTO4 KLHL12
STUB1-DT TLK2 C3P1 DRC7 RNU2-4P RPL5P23 CBY3 ENSG00000255054 ENSG00000254333 ENSG00000227953 AC012409.1 RSPH3 SLC71A1 LINC00974 DDX56 ZFP82 CEP55 CRIPTO YY1 SLC30A7 CDKN2D LOC100128059 FAM133EP TREM2 ENSG00000233455
DNAJC24 CXCR6 AC007495.1 MED31 RPL8P3 MTIF3 TAF5LP1 ENSG00000277072 SCAPER ENSG00000221514 AC092490.2 DIO2-AS1 ING2 DPPA3P10 RNU6-563P LINC00365 MTPAP ENSG00000227262 RPL12P22 AC144450.1 ENSG00000240520 ZNF674 ENSG00000250666 ENSG00000226183 POLD3
AC078880.1 SLC1A5 UBTD2 TAF1D ZNF613 ENSG00000229256 SLC25A42 ENSG00000230322 SPATA20 ENSG00000279108 HSD3B7 AL121583.1 TOX4 LINC02154 RAB30 TTC21A INTS6-AS1 ENSG00000270775 BCAN ENSG00000227753 KIAA1549 HOXC11 ZBTB44-DT GCLC TSPO
ANO2 MAN1A2 LRRC77P ENSG00000238150 AL158817.1 ATF4 ENSG00000244300 AC008652.1 AC025162.2 GABPB1 AL049777.1 PLIN3 MIR3945HG NBEAL1 PRELID3BP5 HLA-DOB ENSG00000256361 AL390816.1 MIR6823 MECOM PRR3 PTK7 ZSCAN5A-AS1 PATL1 VNN2
DNLZ CTSL AC008738.2 RPL21P123 CPQ ENSG00000240875 ENSG00000228143 MDFI PSMG2 ENSG00000175170 SKIDA1 AC087463.1 PDK4 AL589684.1 RPP25L ZNF284 LOC101928557 EBNA1BP2 CPXM2 UGT1A12P CORO7 RNU6-1187P B4GALT1-AS1 STK3 TNFSF13B
CDK6-AS1 ENSG00000279372 PRPF8 MMP12 PWWP2A RPL34 LYRM9 ENSG00000268564 STRIT1 RASSF4 AC008063.2 IFITM1 ENSG00000279815 RNU6-376P TEX26-AS2 SQOR C2CD4C STXBP4 BAK1 ENSG00000253362 TRAJ18 GFM2 AC005703.2 ENSG00000226658 GLP2R
SAP18 AP001172.2 AL157904.1 C11orf42 ITM2B AF131215.4 MIR4449 ENSG00000254582 RPS2P13 VIM-AS1 AC008601.1 ZNF525 PPHLN1 RAP2C TIMM17B LOC730338 LINC02624 ATP6V0D2 POLR3C ADCY10 AC013472.3 AC127502.2 RILPL1 PAEP ARFGEF2
AC079305.1 SNAP23 CNBP CLASP2 AC113133.1 STIM2-AS1 RNF183 MIR513A2 RNA5SP130 ZSWIM9 RN7SL254P U2AF2 B3GNT4 TMEM272 P3R3URF AC117522.2 SNORD109B LEPR ENSG00000258967 KIAA1217 AL513164.1 ENSG00000223787 ENSG00000237674 C3orf36 TTC28
ENSG00000283000 LINC02873 CYP7A1 ADH7 AIDAP2 SNORA46 GFI1B MICOS13 ENSG00000259079 ENSG00000250129 ENSG00000277444 GAPDHP26 NAPSA ANP32A SLC22A11 MYL5 POU5F1 RUSC2 HSD3B2 CLEC4GP1 XG RIC1 ENSG00000230161 CCDC178 ENSG00000273004
FOLR2 LOC105379340 ENSG00000246575 PRKG2-AS1 HSD17B4 ENSG00000235432 AC093904.4 CEP128 ENSG00000279306 H2BC7 VHRT AC121757.1 ENSG00000261811 SNRNP70 UBE2L5 ITGB3BP MYL11 EXOSC3 LINC00929 ZFX-AS1 ENSG00000270927 GSTM3 TRBJ1-3 AC009053.2 HEY1
LINC02823 RNU6-861P LOC124909376 LDLRAD4-AS3 CABP4 Metazoa_SRP CDYL ENSG00000215811 ENSG00000229462 AHCYL2 ENSG00000233990 AHI1-DT SUFU FAM86JP NME3 ENSG00000236107 AC020558.1 KIF26B-AS1 MEGF6 AGPAT2 ENSG00000253439 CHRNA9 ENSG00000259838 LINC01095 TRIM54
PDIA3 OR4N5 EMC2 USF1 EDN3 IER5 IL6 MAGEC3 AC090826.2 KRT75 DEDD AP002336.1 FAM174A-DT PIGS ENSG00000254906 KIAA2012 CLCA4 USP13 ASS1P9 FDXACB1 ENSG00000228404 AC005703.1 ANKDD1A TRIM9 ENSG00000202360
AL008721.2 ENSG00000228076 LINC02069 ENSG00000279411 ENSG00000227615 AL138918.1 MIR4729 MSANTD2P1 TEX55 ENSG00000259867 LOC105369329 ENSG00000279931 MIR4530 AC018809.1 MRPL17 ZNF780A CD248 KCNK4-CATSPERZ LOC101929372 ITGA3 ACY1 PRRC2C LOC105379350 PPIC SLC25A12
AC079336.3 RNU6-1110P AL049569.1 AC026367.3 ENSG00000279021 LGR4-AS1 AC015849.4 SPRED3 ENSG00000258739 ERFL SNORD59A ENSG00000273512 ZNHIT1 CEP112 SLC25A38 HSPBAP1 ENSG00000279749 CDK11A LPL ENSG00000214826 LINC01315 ZC3H11A ARHGAP20 CNGA4 RPL31P14
MIR1283-1 SMIM10L1 LINC01826 LOC285638 ALG1L10P AC104984.2 ZNG1E ZNF558 TRBV11-3 ANKRD50 PI4K2A MIR4733 DRC9 AL050320.1 NLRP3 PDLIM7 TM4SF18 AL356019.1 MRTFA UBAP2L HS3ST5 AC009088.3 ENSG00000235645 YWHAQP5 MIR320A
MIR6739 S100A8 DAOA-AS1 ACSM5 BMP2K-DT MIR4767 STOX1 AC098614.1 ENSG00000261711 AL162742.1 SUOX BX072579.2 TOP3B AC079313.2 ENSG00000271918 SMR3A ENSG00000275971 LINC02418 HMCES RASL11B TBC1D1 JPT1 RNF130 AC022211.1 SMAD1-AS1
UBE2G1 NUP54 VDAC1P13 ENSG00000271621 TRAJ61 SNORA51 RASGEF1B LETM2 ENSG00000214347 AC111149.2 BMS1P4 AL162511.1 ZNF101 ENSG00000280264 ENSG00000260093 ENSG00000139323 RBX1 SNRPF-DT PCAT2 ENSG00000272916 ENSG00000228481 SNORD97 ENSG00000279329 ZIM3 CADPS
PCDHGA2 AP001476.1 SYNGAP1 KRTCAP2 NCBP2AS2 ENSG00000270516 ENSG00000245322 CTSD ENSG00000255663 DNMBP-AS1 CERCAM AC025822.2 ENSG00000256913 ING2-DT LINC01843 MAGED2 C1QTNF7 EFCAB7 AC137936.1 MIR6736 CACYBPP3 LINC02366 MIR4778 RDUR ENSG00000232756
CEP290 C1QTNF9B RPL23AP7 SLC24A2 SOCS7 EMP2 LINC01886 MAP3K15 AC027801.1 AC233976.1 ESYT2 NCOR2 ORC4 CCN2 RPUSD3 SFN SYDE2 EFR3B GEMIN5 PLXNA1 SIN3A SMAD6 LRRC15 RN7SL228P PNPLA4
RAB3C GARIN4 ENSG00000177337 SLC49A4 AC007384.1 CYP19A1 TXNDC8 CWF19L2 ENSG00000250400 LYPD5 GALNTL5 ZSWIM5 FHIP1A-DT ENSG00000253882 MIR4796 ZNF460 ENSG00000226856 LOC100271832 ENSG00000158747 FALEC ENSG00000227371 STAC2 ZNF396 KRR1 RNU6-875P
PRORP NOA1 AC072062.1 SLC7A8 ABCB6 ENSG00000259273 NEFM MIR27A MRC2 DISP1 MIR4506 C9orf43 LINC00578 GTF3C2 ATP2C1 LMF1 IGHVII-15-1 C1orf141 AL355870.1 CCNE1 SEC31A IST1 WDR43 SNED1 RALGPS1
RNASE4 ENSG00000205360 H3C4 ZNF35 SLFNL1-AS1 AC010335.1 SFI1 LINC02710 TJP1 ITPR1 MTLN ZNF436-AS1 CDKN2AIP TMC8 Z97652.1 LINC02028 ZP3 PCOLCE-AS1 RNU6-1156P ENSG00000258886 SAP30L-AS1 B9D2 CACNA1B-AS2 LRRC41 ENSG00000201931
ENSG00000239670 REXO2 MED16 PRDX6-AS1 ENSG00000238199 ENSG00000235790 NDUFS3 AC009120.5 OBSL1 NUTF2 SUN3 SCD INSL4 DIS3L-AS1 IGLV3-22 STAT6 AC083880.1 ANGPTL2 ENSG00000234620 PEX7 IGHV1OR21-1 Z93241.1 CIB1 ALG14 UGCG
SUCNR1 ENSG00000228816 RNF125 MTND4P18 ENSG00000283587 DMAP1 ENSG00000283321 CLEC4C ZIK1 ATRX CHRNA4 LINC01638 PPIL2 ARL14 UBE2L3 CYB561D1 BDKRB1 TSPYL2 LINC02868 MIR6738 GDF3 TMEM125 LOC124900206 ENSG00000250703 TRIM65
AL451074.5 EPOP NR4A1AS INPP5J MTATP6P22 CDC42EP4 ENSG00000271943 PPP2R5A STMN3 LUADT1 AC023194.3 PROM2 SARM1 RPS15 TMPOP2 FREM1 ENSG00000261457 SUGP1 AC004837.2 ENSG00000234193 CEP70 BPIFA4P AL135787.1 DCDC2 GNG4
AC006064.1 HSPA12A-AS1 ZNF277 C2orf42 AL157373.2 TTLL9 ACTR6 SLC25A47 LOC105376034 LINC03095 AC017100.1 ADCY6-DT RNU6-921P ENSG00000243930 SNORA40B TRA2B LINC00641 SNRPA1-DT KRT40 AC073263.2 PIAS2 MTSS2 HMGCS1 RPL7L1P8 NR6A1
ARHGAP42-AS1 LOC105379311 ASAP1-IT2 SPACA9 SYAP1 ENSG00000267570 IPO9 ADAM23 ENSG00000242440 RPL23AP75 PELI2 PRKCSH FBRSL1 EPS15-AS1 CSDE1 SMIM29-AS1 DDX3X LOC124900558 AC012640.1 MIR4664 RPL4 HCP5 AL844908.1 RNY4P36 LOC101928565
LRRK1 PARK7 RAN XRCC6P2 NPM1P39 ENSG00000215478 ACTR3 ENSG00000259700 CD82 LGALS8-AS1 ENSG00000214659 DNAJB13 TIGD4 MIR3936 TIGD7 SP9 AL360089.1 AC007991.2 IDI2 ENSG00000257507 PGRMC2 ATP1A1 MRPL42 SFR1 ENSG00000258611
ITGA7 NOSIP ACHE NANOS2 TAB1 FOXK2 NMB ESRRA ENSG00000164053 ENSG00000248807 ENSG00000257094 TMEM117 MIR1246 NECTIN1 AGBL3 RNU6-645P ENSG00000268744 RPLP0P12 BRD2 C10orf71 TEX12 ZNF37BP ENSG00000235214 LDB2 KLF2-DT
HMGN4 LOC101929408 RN7SL862P DZIP1L AL606468.1 KATNAL1 CDH26 AK8 NUDT14 FBP2 LOC124901856 CC2D2A SMCO3 SDR39U1 STX4 ENSG00000225806 DENND4A TNNT3 LHB ZNF486 ENSG00000279254 TBX4 ENSG00000266933 TECR ENSG00000250343
SLC38A8 MT3 TRDMT1 RNF103-CHMP3 ITPKC KRT3 LINC01888 VBP1 RN7SL3 ENSG00000254294 UTP4 NR2F2-AS1 ENSG00000215007 REXO1 ENSG00000258476 ENSG00000279476 AC087388.1 MTFMT ENSG00000228639 FAM91A1 ENSG00000272319 CACTIN NOP2 MYRF ENSG00000267191
OR8U3 NACAP5 MIR5589 AMN AC009087.1 H2BC20P AL034428.1 TMEM17 AC002550.1 ENSG00000267376 MT-ND4L MIR208B MIR548A3 TBC1D9-AS1 AC034238.3 EXTL3-AS1 ATG16L1 SAP30L CYLD-AS1 DDI2 ZNF417 ACOT9 NAV2-AS3 RPSAP1 ZNF814
ENSG00000200091 SARDH AL359232.1 ENSG00000269516 HHIPL1 AL133410.2 AC008438.2 RNY4P14 CMKLR1 MTUS1 SMARCB1 ENSG00000215447 MIR4757 CCND2-AS1 HNRNPCP9 INO80D B3GNT8 WRAP53 RPA3 TNNI2 P4HTM ENSG00000272679 AC009464.1 PON3 PLEKHG2
ENSG00000219986 SORL1-AS1 ENSG00000246100 ZNF852 PCDH12 MTCO3P2 RN7SL454P SYNE1-AS1 NMNAT1 IZUMO2 KCNQ5 LINC01048 CFAP47 ENSG00000255418 LINC00629 RPL7AP19 VPS37C RPS18P10 BPIFB9P PLAGL1 LRRC37A17P ENSG00000270986 TMEM170A LINC01960 TEX19
AC124893.1 AC063943.1 GNG12 UBOX5 AC083864.1 RNY1P6 ENSG00000244245 SLC25A48 SPA17 ITPR2 GPRC5A TNFSF4 GOLGA8M TRAV31 DTYMK ENSG00000279569 ENSG00000279642 MAN2A2 MTERF4 COMMD1 ENSG00000227556 KCNT2 ENSG00000255283 C11orf52 RPL9P15
ENSG00000258816 ABCB8 ZRSR2 IFITM3 NEK9 PABPC4 C20orf96 IGF1 HABP2 ZNF516-AS1 MRPL2 ZNF549 ABL1 ZEB1-AS1 LOC100286962 MIR583 MIR5003 SNORA68 ENSG00000260173 TUBA1B RN7SKP51 AL138767.1 TTLL3 METTL21A ENSG00000224121
AHCYP2 VLDLR-AS1 AC006960.3 ABCG4 ENSG00000279140 ARSG AC093732.1 GATD1 CDV3 RN7SL650P FAM174C MIR551B ENSG00000233594 AC087683.2 NOXO1 QRFP ANPEP ENSG00000278332 LARGE2 ENSG00000224967 RCBTB2 RN7SL145P BTK ELP2 C18orf15
HRCT1 PET100 GHRL RPS10P22 AC026954.3 RN7SL684P RNU7-74P ENSG00000268295 SFTPD DTX1 TMPPE ZNF771 ENSG00000224540 LINC01555 NFKB2 PARPBP CARHSP1 AC021594.1 ENSG00000224786 RNU6-890P ARAF BARD1 MIR4645 LCEP2 DBF4B
MAP3K1 RNF5 ANKRD34A LOC124904535 UNC13D KLKP1 ENSG00000250349 RNA5SP200 A4GALT CTU1 BCL6 TEAD1-AS1 RBMXL1 TCTN3 RNU6-739P PRELID3B CHST7 DPH5-DT AC068792.1 ENSG00000250767 RPL21P18 DCAF17 ZNF439 RN7SL498P ACOT1
ADAM28 AC074257.1 TRUB1 SELENOI LINC00243 ENSG00000255875 KRT8 SERPINA3 EPCIP-AS1 AC007036.2 CIBAR1 GTF2E1 DDX28 AL391421.1 PLPP7 AP4B1 GALK2 AC074011.1 ENSG00000237530 IFNL2 AC093423.2 AL391069.3 ENSG00000232947 LINC02404 TOLLIP
ATG4B TMEM204 HMHB1 RNU6-1093P AGMAT ST6GALNAC3 LOC124906377 LCDR RPTOR CMAS AC211433.2 ENSG00000234961 AP3M2 LINC01964 AC018450.1 ENSG00000223599 ASIC1 AC004825.2 LIPN H2BC15 FAM174A RNU2-52P ENSG00000223475 IGLV2-33 RPSAP14
RNU6-823P AC016588.1 ENSG00000224054 MCUR1-AS1 USF2 SCLT1 SLC67A1 AL645465.1 MAS1L EFCAB14 TACC3 RN7SKP98 AC108863.2 LIX1 AP006621.1 TMC4 KRTAP10-12 ENSG00000233933 AL161668.4 POLR2H MIR7-2 CXCR4 MIR7973-2 IRF5P1 PPL
ENSG00000228327 MTATP6P1 SIRT4 PCOTH RASA1 BRI3BP CSMD3 MIR6747 FTO GUSBP11 SCN4A ENSG00000275227 WASHC5 ENSG00000280024 ENSG00000283155 MED18 DHRS7C CIDEB ENSG00000230112 FREY1 YLPM1 PDK2 LOC285097 AC005618.3 MTCO1P5
SMIM3 HOOK2 LRRC42 ANKRD42 ENSG00000253723 FBXL3 LYSMD2 MIR9-1HG ENSG00000256385 GDPD4 ENSG00000226211 ZNF433 LINC02389 CYP4F3 KRTAP4-6 JMJD1C-AS1 RCBTB1 ZFR AC138207.4 SCHIP1 LOC100420019 AL512413.1 GPR146 ENSG00000241162 CFAP144
WNT10A ENSG00000179342 GNAT1 CHRM3-AS1 VWA3B GTSE1 C6orf136 RPL6P23 UBE2Q2P2 KLRG2 AC012645.2 CUEDC2 AC023347.1 MTND4LP17 GTF3C6 AC103724.3 ENSG00000219928 RAB12 ASTILCS PCMTD1 CCDC13 AC144521.1 ZXDB AC239800.2 ENSG00000278928
FOXN3-AS2 ASS1P4 PRRC2A ENSG00000229431 ENSG00000279201 AC134312.1 SNORD65C MRPS33 ENSG00000254336 ENSG00000279319 SYNE1 FTL ENSG00000279223 ZBTB45 ASB16-AS1 RN7SL162P SLIT2-IT1 CPNE9 ENSG00000225402 ELFN1 HOXB7 ENSG00000264345 ENSG00000279692 CYB5A WBP2P1
AL021707.4 AC244197.2 ENSG00000225511 ENSG00000272741 ENSG00000283224 ENSG00000270876 MTCO2P24 ENSG00000282527 PPIAP76 ARHGEF10L MEN1 BIN3 ZNF844 GSK3B-DT AAMDC HSD17B1-AS1 ENSG00000225053 BLOC1S3 UBR3 SEC11C SNORD13 KCNC1 RGS5 UGT3A1 LOC105379327
ARNT2 LDHB LINC01978 USP15 LOC100652960 GREB1L MIR532 APOL3 BFAR ENSG00000251529 ENSG00000228042 ENSG00000237980 GLOD4 PARAIL GCSH PLPPR4 AC010201.2 RNU6-1245P SIRPD GRSF1 NOL12 PRDM16 TCP11 ENSG00000231991 ENSG00000276730
RNU6-320P AC016933.1 RNU4-52P GRK4 SYT3 ETNK1-DT ENSG00000242735 HOXA2 RAB39A EGILA ETHE1 PDE9A-AS1 ENSG00000272374 ENSG00000255639 RPS2P34 ENSG00000233098 KLHDC4 LCLAT1 EDARADD SMCHD1 PGM5P3-AS1 LRRC34P2 AC004471.2 DCUN1D1 MAP3K5
ENSG00000248884 PDLIM2 KCNIP1-AS1 KPNB1-DT AC005104.1 IL17F SOAT1 AC084082.1 ENSG00000196605 TMCO2 AP000892.1 LINC02275 NENF ATL1 PAX5 ENSG00000266913 ENSG00000251309 AC093503.1 RFPL3S AL583722.3 SNRPA1 LOC105371559 ABHD17B SNORA80C OR52A4P
RPS25P7 ASNSD1 LARP1B ENSG00000279686 AC104071.1 ENSG00000226668 MIR6779 ETAA1 RN7SL592P RABGGTB TTC27 AC104534.1 RUNX1T1 CSRNP1 LOC102723413 PODNL1 AZGP1 GNG11 SEMA3A PTGFR ENSG00000279407 SLC35E2B LINC02739 LINC01986 CHPF2
RNU6ATAC37P AC006013.1 FAM86FP LINC02981 ENSG00000238285 LOC101927344 ENSG00000261628 AC090517.2 XPR1 ENSG00000226149 ENSG00000241888 RNU7-194P ENSG00000275395 AC009152.1 MIR548AO PEA15 UBC RNA5SP187 LINC02747 LY6K ADORA2A AC002347.1 ENSG00000243007 PLEKHM1P1 SUGT1P4-STRA6LP
AC005332.7 ANKRD40CL ENSG00000238290 ENSG00000276992 PDCL AC067930.1 RNY3 AL355816.1 LINC01322 IGFBP2 ENSG00000231978 QTRT1 DAPK2 MTX3 SLC9B1P1 OTUD3 LINC02292 RN7SL636P AP001043.1 ANXA1 PAPOLA NDRG3 ZFYVE26 LOC105369187 ANKRD18B
ZNF646 DNAJB1 SERPINE1 ENSG00000263798 TMEM38B SEH1L PDCD6 MORC2 REX1BD AC104365.2 CALHM5 CCDC183-AS1 AC135371.1 ELOVL5 LINC02833 MIR608 ENSG00000278200 RN7SL769P ENSG00000260443 RNASE2 CLK2 AC024257.1 UQCRB AC245014.3 MAPK6
NEGR1 AC078842.1 GNG5 SLC44A2 C11orf65 ENSG00000206549 AL022328.1 RUNX2 ZNF135 AC020743.2 ENSG00000225665 RPSAP22 ENSG00000255188 ITGA1 ENSG00000264116 ENSG00000279378 ENSG00000218180 CRLS1 ENSG00000260899 ENSG00000225760 HLA-DRB1 SLC41A3 GANC GEMIN7 TMEM45B
RNA5SP353 ENSG00000260836 NARF SNORD116-3 PPTC7 ACTN4 ENSG00000180071 APH1B ENSG00000258529 SOX2-OT IL24 RNU6-26P AC027682.2 TENT4A VN1R110P ENSG00000280109 FBN3 CHMP1B2P NANOGP3 ALG9 TNPO2 ENSG00000251619 AL356299.2 TNFRSF19 BPNT1
LOC105372165 ENSG00000258810 LINC02590 LSM2 ENSG00000271707 AL136298.1 LIMD1 APEX1 PACRGL RAB26 GSDME CHRD ELOF1 CSRP3 LCMT2 COL6A3 MIR4486 OR10AE3P SLC13A4 ENSG00000278592 DPPA4P2 RPL15P20 QRICH1 AVL9 ENSG00000224897
LINC02949 USP5 ENSG00000271494 ENSG00000253912 LOC100422399 MIP MIR762 BLOC1S2 TIE1 AC008945.1 NPRL2 PTGES3L-AARSD1 ZDHHC20P3 LSM1 IL1A LINC01607 ARHGEF7-AS2 SNW1 ENSG00000235072 AC004471.1 ATF6 LOC105374235 LNX1-AS1 BAHD1 AC012456.2
PMFBP1 SLF1 AC084024.3 FAT1 AC010735.1 FAM3B ICE1 CENPBD1P MRI1 GRIA4 RIDA ZNF14 ENSG00000227097 PCDHGC3 AC112721.2 KGD4 ZC3HC1 ADO FNDC1 STMP1 CASP10 ORM2 SENP6 AFDN SNORD6
RUFY3 DEFB108B PRAF2 RNU6-795P SBNO1-AS1 PUM2 RBMS2 ETS1-AS1 ENSG00000238063 ENSG00000266013 KATNA1 ENSG00000280607 MUSTN1 ENSG00000224003 CREB3 FADS2 DZIP1 EPM2A-DT PPP1R8 ENSG00000231884 ARRB1 ENSG00000257137 EDDM3A RNU6-1083P RN7SL675P
ENSG00000264031 ENSG00000225513 DBI BCAR3 MBD4 ENSG00000219992 COPE MIR93 TMEM59L LOC124901861 SNAP47 TTC23 RBM23 ENSG00000231739 LCN2 SF3B6 AP003419.3 AC091133.3 RN7SL251P CSNK2A3 BUD13-DT RNU1-2 AAK1 AJ009632.1 HIBADH
GCGR AC022306.2 AC115522.1 DNAJB8 BX323046.1 ENSG00000274864 AC008525.2 PRR11 PRPH2 ENSG00000231744 ANGPTL4 NSUN3 CD302 AL096869.3 AP006748.1 CAPRIN2 RPL9P7 GLG1 FBXO34-AS1 NHLH1 SPPL3 USP25 ENSG00000226652 NPM1P23 PZP
ZFTA ENSG00000237265 CPLANE2 HSD11B2 MRPL45 SLC35C1 MRPS6 ABHD1 RPL26P5 ENSG00000241353 VSX1 AC087633.1 AC112907.1 MARCHF10 LOC124906339 RNU6-630P ENSG00000260274 DSN1 AC008894.1 ENSG00000278897 ENSG00000227803 SH3BGRL3 LINC01772 HMGB3P31 RNU6-559P
ENSG00000234233 C8orf44 EMID1 ABALON CEP164P1 MIR4744 ARSA RNU7-133P DHX38 BACC1 GSDMA TAPT1 GYS1 OTUD7B LINC02217 FXR1 ENSG00000235663 GALNT11 SAPCD2 ABCG8 CTRL DRG1 DFFA ZNF524 ENSG00000220204
RPL23P11 MAPKBP1 NUDT17 LOC100128362 CGB7 AC096734.1 ACSL4 PMAIP1 LOC124901527 AARS2 NEU1 NFE2L1-DT RN7SL587P ZNF865 FBXW4 CD46 CALM3 EMILIN2 TSKU-AS1 GULP1 DECR2 SLFN12L ENSG00000261303 ENSG00000235371 LINC02704
SLC2A10 MIR6793 LOC646012 AC127522.1 ENSG00000251184 FAM86GP IFT22 TINAG SLC1A4 AL121839.2 PGM2L1 TRMT10C STC1 SPINT2 BMS1 SLC22A31 KIRREL3 ENSG00000272734 LLPH-DT AL590787.1 PEX6 SRP68 PURG TRIM44 ENSG00000272896
AC093627.3 ENSG00000248761 PGRMC1 ENSG00000227233 IQGAP2 ENSG00000230427 KNL1 ENSG00000255760 DHX29 TMEM255B ZBTB2 LOC105377134 ATP5F1A AC092139.1 PIWIL2 AL591686.1 HMGN2P26 TRMT6 ENSG00000233545 RABIF ZNF831 AL139349.1 CCRL2 TRGV5 ENSG00000280300
DUSP4 ENSG00000253720 MAPK7 LOC124900240 HIC2 AC106028.4 ENSG00000267716 GPR83 LINC01239 ZNF333 R3HDM1 ENSG00000258971 LOC124903670 LTF ENSG00000276460 PPFIA4 MC3R IFNA11P NAB2 H2AC13 LRIF1 APRG1 COL20A1 ELP1 RNU5F-1
AL031056.2 MIR5579 VWF SNORA30B MIR4481 MPHOSPH10 ENSG00000278881 ENSG00000234816 CENPE AL451137.2 KLK8 RN7SL127P ENSG00000213877 ENSG00000235811 SLK CEP162 MIR4477A AC024451.4 ZNF510 DNAJA3 CNTFR-AS1 ERP27 MTA1 LOC730098 LINC00960
NR4A1 ENSG00000204584 TTC7B ZNF43 RNU6-378P CLIP3 ZNF747 HISLA LOC105379196 RN7SKP152 DYRK1A RNU6-566P AC007570.1 CPLANE1 AL136368.1 RNU1-140P RAB40C HGS SCN7A ZNF621 RPL18 HTR5BP ENSG00000270577 HNF4A-AS1 ASF1A
SFPQ EPN2-AS1 CACNB2 HES2 ENSG00000273340 GTF2E2 LOC124900891 CTPS1 PHETA1 ACYP2 ENSG00000158169 RNU6-223P RNH1 RNU6-61P CCL8 CENATAC ENSG00000229921 ENSG00000280154 SEPTIN9 PALM2AKAP2 CSTF2T AC079414.3 RDH10 ENSG00000271355 MIR200C
AC024603.1 CRIP1 GNG2 ENSG00000226022 ENSG00000237679 NEK11 UGT1A11P ENSG00000279879 ATN1 PARP4 LOC100421468 AARSD1 ZNF70 EAF1 NEIL1 ANGPTL1 HIGD2B PLCL1 SLC37A1 MGAM ZMYND12 CIAPIN1 EPS8L3 UBL4A ENSG00000276758
LINC00457 SLC28A3 LOC107984399 ENSG00000231441 VPS11 NCEH1 LOC124900638 DSEL-AS1 CASP8 LINC02880 MTOR GPRC5C TMEM50A RPS3AP25 SNORD51 ENSG00000232065 AC130895.1 GAB2 ENSG00000278477 ENSG00000257411 HERPUD1 KIR3DX1 AKAP17A ENSG00000266950 FERRY3
ENSG00000244331 AC092725.1 ENSG00000271880 IL19 MED26 RNF115 TCF20 AC008878.4 DYNLT2 SLC13A3 OBSCN LRRC3B PRSS3 ATP6V0E2-AS1 FECH AC025576.2 LINC02930 KRTAP4-11 RIC3 ENSG00000230570 LARP6 STAR LOC101926948 TTLL5 BLOC1S5-TXNDC5
CHI3L2 ENSG00000263535 ENSG00000224467 MATK TMPRSS3 DACT3-AS1 ZMIZ1 NASP OSTF1 AC117386.2 SNX25 GOLGA1 ENSG00000275437 LINC02120 ENSG00000253434 FBF1 ENSG00000233915 DCAF4 PHACTR1 ENSG00000229704 KLHL30 ENSG00000278217 WDR90 ZNF888 ERN1
ME3 SNORA58B MIR6508 SELE MSH3 AC103726.1 ENSG00000218902 MIR1289-1 GRIA2 RPL21P119 RN7SL174P SCN3A ENSG00000241573 HYAL1 GSK3B CD80 KDM4E Z98747.1 RECK SEPTIN7P9 AL445471.2 LINC00635 LACC1 CCR5AS DESI1
HSD11B1 ACAD8 RPS24P5 RND3 LINC02545 GPHRB FTH1P25 RNU6-1275P LOC153910 KIF26B LTO1 FGF18 GJC3 LRP2BP ENSG00000227413 SAMD15 GRAP2 SCAND1 TEX9 LOC403312 ENSG00000281126 RN7SL173P PPP1R2 GRIP2 ENSG00000280671
BANK1 CABCOCO1 MTND2P15 CD3D TNNT2 ENSG00000283142 ENSG00000259424 HES6 TMEM154 AC004771.3 NR1D2 CTSC SEMA4C HECA ENSG00000234678 MEIS1 ENSG00000283245 AC022784.6 DOK2 MRO TRAK2 INTS14 PLA2G4A AJAP1 PCDHB7
MTMR2 AP2S1 TSPAN12 LOC105375553 SEMA4A AL161785.3 RPL26P4 RNF14 TUBA4A LOC100128993 CACYBP ENSG00000240291 LOC644335 ADGRL1 COPB2 NPY1R MT-TD ENSG00000253701 RNU7-128P ENSG00000231531 ENSG00000213959 WDR12 AC021683.1 ENSG00000186854 PRAME
EIF2S1 NSFL1C MAGEF1 AC005746.1 MTND4P29 DENND2B LOC101926956 ENSG00000279753 RNA5SP359 AL137026.1 DMTN CLIP1 RNU6-625P TRAF1 SNORD114-29 LRP4-AS1 MMP23B MIR4505 PTPRU AC107072.1 MOB4 MEDAG NKX2-3 U47924.3 ABHD5
ENSG00000229534 MIR6090 AC144836.1 ORC6 GPR15LG JUND CCDC6 UGGT2 TOR1B EPN1 ENSG00000267745 DOCK2 CPDP1 MT-TV MMP17 MPZ MIR649 LOC105372107 FOXC1 ENSG00000215156 ENSG00000236591 NCAPG2 EPG5 DDX60L MIEF2
CFAP251 AL121901.1 EMX2 AC011389.2 ECHDC3 CSGALNACT2 PYCR2 NUP205 PRKAR1B GPR143 ENSG00000204121 PLEKHM1 ENSG00000268751 PRPF39 C11orf96 RN7SL645P PELO ENSG00000225914 ENSG00000259441 AKNA ENSG00000274317 AP002815.1 AL020994.3 DNASE2 WDR13
NDUFV1-DT RPS10P11 LOC124904613 FGD3 PNN AL160004.1 COX14 SLC39A13-AS1 B4GALT1 AL117335.1 AKAP4 RPSAP32 SALL4 OR52K1 PTPRM RPS27L GADL1 BCL2L2-PABPN1 ENSG00000182257 RNU6-1089P COQ2 CDH2-AS1 SNX1 ENSG00000232807 WDR74
PBX1-AS1 KRT1 EGFLAM MAP2K7 RNU6-387P SZT2 ARF5 HCAR1 RPL31P6 RNU6ATAC13P ENSG00000268205 LGALS1 SLC27A4 FILIP1L DPEP2NB ENSG00000230551 ENSG00000201628 AC027601.3 CTNNAL1 AL136309.4 ENSG00000223511 ENSG00000261487 INSRR ENSG00000252211 DNAJC22
ENSG00000279029 RESF1 ENSG00000239969 AL358933.1 AC079336.1 PFKFB3 SLC15A3 LOC100421673 FLVCR2-AS1 LOC105372705 PITPNC1 ENSG00000280252 UBXN11 GLYATL2 CCR2 ARL5C TUFM PHF24 PHC3 CARF ENSG00000276107 USP34-DT TFR2 TRIAP1 ENSG00000228285
RNU6-1050P DBH DPY19L4 OR2V1 ZNF665 LEMD3 GNPAT TRIM55 FAM32A TCP1P2 CD46P1 RN7SL429P VAMP2 TCF4-AS1 SYP AL034376.2 ENSG00000224946 ENSG00000260285 PCBP2P4 ENSG00000237121 SACK1E LENG1 ENSG00000257319 AC105150.1 COL2A1
MRPL14 ZNF561-AS1 NDUFB4P3 ANKRD6 ENSG00000213174 ENSG00000234016 ENSG00000250906 ENSG00000279520 PALM PSMA1 RN7SL552P ENSG00000232925 AC034102.6 ZBTB12 PFKM PAK1IP1 ACBD5 AAAS JPH3 ENSG00000262803 OGFOD2 PDIA2 SIGLEC16 RGS9 MIR520B
ENSG00000278893 NUDT15 HDGFL2 RPLP0P5 OCIAD2 ENSG00000250914 HLA-DQB2 JAG1 TRIM39-RPP21 LGALS9 ENSG00000231625 IL17RB AC097358.2 CAPRIN1 SLC4A10 PCDHB10 GCSAM FARP2 GCC2-AS1 AC027682.4 PSD3-AS1 DGKE BMAL2 CCNYL1 ENSG00000281620
MDK PRDM15 LINC02104 ENSG00000259316 TMEM275 AC069280.1 AKR1C1 ALKBH3-AS1 ENSG00000268723 LRRC37A7P ENSG00000279581 ENSG00000275826 ENSG00000273485 ENSG00000186493 ENSG00000219653 TICAM2 LRIG2 TULP1 RFC3P1 PARP14 CYBRD1 MTATP6P25 KLHL31 ENSG00000275550 LOC124904642
TRPC2 GNRHR2 NSD1 IL7 ENSG00000233410 SLC60A2-DT AL161669.3 VSIG10L ENSG00000264138 ZSCAN22 RPL17P23 SLC35H1 OBI1 CCDC33 LINC02579 ILRUN TUBB4BP2 LOC124900431 POLR2F-AS1 H2AC11 ZC3H15 SCARF1 MIR378J MIR145 CD81-AS1
AC010504.1 QSOX2 MIR3189 FAM9B BST2 CAND2 ENSG00000267827 CDC42P1 FAM3A NUP210L ENSG00000251311 TUBAP15 Z98200.1 TRIM68 AC121764.1 MYO15B IRGQ ENSG00000273062 ENSG00000251452 KRT8P52 ENSG00000272154 MBD6 ENSG00000269749 RASGRP1 ZNF610
ENSG00000267858 SULT1E1 LINC01972 ACSS3 ANKIB1 SLC31A1 IDO2 FBN1-DT LAMP2 LINC00853 RN7SL47P MDC1 MR1 NUP88 RNU6-1158P SFTPC STON1-GTF2A1L RNU2-21P UNKL-AS1 ENSG00000240708 SH3BP5 FLVCR2 ENSG00000280603 AC135782.2 HCG11
PRMT2IP OTUD5 HINT3 ZNF778-DT GPR25 RNU6-999P ENSG00000271697 ENSG00000126861 CACNA1D HUS1B EXOC1L TCTN2 LINC01014 ENSG00000259661 LRRC75B AHR AC087623.2 ENSG00000248155 LOC107984377 CFAP58 AC110285.2 RASAL3 HILPDA-AS1 MXD1 TRADD
DDX39B-AS1 DPYSL2 GNB2 ENSG00000281808 LINC01800 AL133268.2 ENSG00000225138 DPM2 KRT8P33 MAP3K10 RAE1 SMAD2 ENSG00000257580 LINC00466 ADAMTS4 SAT1 CD109-AS1 ENSG00000219891 TLX2 ENSG00000258690 SLC12A2-DT SUMO2P12 LOC100130612 GNAL RN7SKP105
ZNF276 SDHAP2 RDH10-AS1 AL365181.3 ENSG00000272081 CFTR SGSH PVR HSPG2 BTBD3 C9orf153 MIR6809 ENSG00000280440 RPS2P47 AC091062.1 ENSG00000275361 MIR3198-1 ENSG00000224732 CHST2 KRT80 STARD7 ZMAT5 COX17 DOT1L-AS1 AC087362.1
HMGB4 ZNF331 ENSG00000223398 ACP6 RNU6-145P HSPA14 SPTBN4 PSMC2 CLRN2 MARCHF6-DT HROB CAVIN1 AL583810.2 ATXN2L ENSG00000258244 SEMA3C ECH1 METTL3 MIR8073 IBA57-DT TRMO AC084030.1 ENSG00000275038 ENSG00000215367 CHD9
CCDC137P2 AC090971.1 GABARAPL2 MIR615 ENSG00000257390 HERPUD2 LINC03146 AC120114.2 AL133299.1 RPF2 TMEM164 ENSG00000231655 KLHDC7A DNAAF3 FRYL GNPNAT1 LOC105369885 AL158032.2 AC025442.1 ABCG2 CCL24 TOX2 ENSG00000283525 ISCU PACRG-AS2
SPATA24 LOC100421158 C1orf174 UBXN7-AS1 ENSG00000253688 MB LINC02944 SLITRK2 AP000941.1 ENSG00000226592 SIGLEC11 ZBTB38 ENSG00000271358 OSTC STK4 AQP11 KDM2A AL356310.1 WNT2 ENSG00000259521 CDKL4 ENSG00000229487 ENSG00000271040 AC008250.1 ENSG00000230121
TM9SF1 ENSG00000236165 AC013564.1 CEP152 CUL4B LOC105372747 AC133919.2 KIF13B ENSG00000224589 NUDC KCNN3 CPT2 NKAPD1 CETN3-AS1 AC046130.1 BLM MIR3143 DHX8 PDGFC MIR4673 AGFG2 TEDC2 RPS2P30 RFX5-AS1 AC009126.1
SERTAD3 GEM DEGS2 AL117348.1 HASPIN ENSG00000278382 ZFP28 MT1X ENSG00000242411 DEXI PRKN MID1 LINC01431 ENSG00000251550 MARK3P1 HELB DIP2C TARM1 WASL-DT LOC112267969 GPC3 ARL3 AC005381.1 AC092140.1 DNAJC2
ENSG00000279462 AC026316.2 RPS27AP6 AL591222.1 AL162391.1 LOC124905176 RGL4 RPSAP33 LCTL OTOF RNU6-299P RNF146 CRIPTO3 CCPG1 LINC02285 AC100778.3 A2M AC105265.3 RPS3A ENSG00000203397 AC127024.6 ENSG00000258404 AC022916.1 DPYSL3 OR1L6
AL360270.3 LYL1 ENSG00000269741 NCK2 ENSG00000231922 ZBTB20-AS4 ENSG00000270681 PRKCZ HOXD8 ENSG00000230140 MIR3150A ENSG00000226803 NR0B2 CUBN TLCD2 SNORD93 ENSG00000233020 HAUS2 PCGF1 SYPL1P2 KIF20A CAPN2 VPS45 ENSG00000232497 SNX17
SMCO1 AL353801.3 AC090922.1 GUCY2D AC005480.1 RAB6A TMEM178A AC020908.3 PRKAR1B-AS1 AC105020.6 ENSG00000258737 TANGO2 AC073842.2 CDK9 LOC101929270 LOC124900185 FOXG1 ENSG00000268400 TTC7B-AS1 ELOVL1 TRAP1 GCOM1 MRPS23 UFC1 BOK
TRPS1-AS1 LNC-RHL1 LY75 AC133539.1 ENSG00000146147 AC009102.1 RNF111 BRD9P1 EIF4ENIF1 LINC01551 CCL3-AS1 SNORD115-20 OR7E29P RPEL1 ENSG00000276206 RPLP2 FRMPD2 ENSG00000225582 LINC02831 RN7SL2 UBE2J1 MAP3K2 LOC101927609 PPM1B CCDC59
TEX101 AL033539.1 AC011510.1 NINJ2-AS1 AC079226.2 RPL8P5 NUP133 CLIC4 SLFNL1 CAMK1D AC073651.1 AL445237.1 LINC02608 NPRL3 CDADC1 GPC2 ENSG00000226968 HECW2 LDHAL6B ENSG00000258876 BPHL ARHGAP33 RSPH1 UBA6-DT CEP63

Factor: PPARG (peroxisome proliferator activated receptor gamma)
